Organism: Homo sapiens
Source: Probes & Drugs

Targets (5):
- MMP13 (matrix metallopeptidase 13): biochemical pActivity 6.57
- MMP9 (matrix metallopeptidase 9): biochemical pActivity 6.01
- MMP12 (matrix metallopeptidase 12): inhibitor; biochemical pActivity 7.85
- MMP3 (matrix metallopeptidase 3): biochemical pActivity 6.41
- MMP8 (matrix metallopeptidase 8): biochemical pActivity 5.77

Compound: PF-00356231
